microRNA set: Gns
Species: Mus musculus
Database: miEAA, miRTarBase mature

microRNAs (5):
mmu-let-7b-5p, mmu-miR-1962, mmu-miR-320-3p, mmu-miR-425-5p, mmu-miR-485-5p
